Organism: Homo sapiens
Source: miEAA, NPInter precursor

microRNAs (1):
hsa-mir-206

microRNA set: NONHSAG052752
